# Anterior maxillary protrusion-strabismus-intellectual disability syndrome ORPHA:562559

Organism: Homo sapiens
Source: Enrichr library Orphanet Augmented 2021
Set type: genes associated with a disease
Resource: http://www.orphadata.org/

Genes (101):
ABI2, ADCY1, ADCY5, ADCYAP1R1, ADGRL2, ANK2, ARHGEF25, ATRNL1, BSN, CACNA2D1, CAP2, CDO1, CERS1, CHN1, CHST1, CLIP3, CNTFR, CORO2B, CPE, CRMP1, CSRNP3, DAB2IP, DCLK1, DCLK2, DIP2C,
DIXDC1, DTNA, DUSP26, DZIP1, EFNB3, EPB41L1, ERBB4, FAM13C, FBXL7, GAP43, GPRASP2, GPRC5B, GUCY1A2, HSPA12A, ID4, IL17D, KHDRBS3, KIF1A, LINGO1, LRCH2, LRP4, MAGI1, MAP1B, MAP2, MAP6,
MAPK4, MAPK8IP1, MARK1, MPDZ, NACAD, NBEA, NDRG4, NLGN1, NOVA1, NR2F1, PCDH19, PCDHB10, PCDHB12, PCDHB15, PCDHB4, PCDHGC4, PDZRN3, PFN2, PHYHIPL, PLPPR4, PPFIA2, PREPL, PTPRD, PTPRG, PURG,
RAPGEF4, RBFOX2, REEP2, RGS7BP, RNF150, RUNX1T1, SGCB, SHC2, SMAD9, SNAP91, SOBP, STOX2, STXBP1, TCEAL7, TLN2, TMEM178A, TMEM200C, TMEM47, TMEM59L, TRIM2, TSPAN11, TUB, UBE2QL1, UNC5C, WASF3,
ZNF423
